microRNA set: response to misfolded protein (GO:0051788)
Species: Homo sapiens
Database: miEAA, GO Annotations indirect mature

microRNAs (73):
- hsa-miR-4486
- hsa-miR-650
- hsa-miR-5586-3p
- hsa-miR-8085
- hsa-miR-6846-5p
- hsa-miR-6848-5p
- hsa-miR-518c-5p
- hsa-miR-181a-5p
- hsa-miR-571
- hsa-miR-3659
- hsa-miR-890
- hsa-miR-525-5p
- hsa-miR-326
- hsa-miR-6884-5p
- hsa-miR-520a-5p
- hsa-miR-4259
- hsa-miR-4722-5p
- hsa-miR-6824-3p
- hsa-miR-6817-3p
- hsa-miR-6803-5p
- hsa-miR-335-5p
- hsa-miR-22-3p
- hsa-miR-4488
- hsa-miR-7855-5p
- hsa-miR-21-5p
- hsa-miR-675-5p
- hsa-miR-3612
- hsa-miR-485-5p
- hsa-miR-6764-3p
- hsa-miR-4781-5p
- hsa-miR-922
- hsa-miR-25-5p
- hsa-miR-16-5p
- hsa-miR-424-5p
- hsa-miR-4697-5p
- hsa-miR-6873-3p
- hsa-miR-195-5p
- hsa-miR-3175
- hsa-miR-3191-5p
- hsa-miR-4749-5p
- hsa-miR-6777-5p
- hsa-miR-6731-5p
- hsa-miR-1237-5p
- hsa-miR-548m
- hsa-miR-497-5p
- hsa-miR-3678-3p
- hsa-miR-330-5p
- hsa-miR-4443
- hsa-miR-1275
- hsa-miR-2467-3p
- hsa-miR-15a-5p
- hsa-miR-6889-5p
- hsa-miR-3116
- hsa-miR-425-5p
- hsa-miR-15b-5p
- hsa-miR-1286
- hsa-miR-17-5p
- hsa-miR-4706
- hsa-miR-7109-5p
- hsa-miR-1228-5p
- hsa-miR-18a-3p
- hsa-miR-3152-3p
- hsa-miR-6751-5p
- hsa-miR-6838-5p
- hsa-miR-2861
- hsa-miR-5787
- hsa-miR-7110-3p
- hsa-miR-4661-3p
- hsa-miR-4254
- hsa-miR-4731-5p
- hsa-miR-873-5p
- hsa-miR-4665-5p
- hsa-miR-4505
